Gene set: PMC6547541-13059 2019 1713 MOESM2 ESM.xlsx-Deg DN-Unnamed 36
Species: Homo sapiens
Database: Enrichr library Rummagene signatures
Study: PMC6547541
Set type: gene sets mined from supplementary tables of open-access papers
Resource: https://rummagene.com/

Labelled down (16):
NME1-NME2 NME2 NME2P1 NPAS2 OTUD7B PIM1 PLA2G10 PRDM16 RBPJ SHC1 TARBP2 TRIM31 ZBTB16 ZFHX3 ZNF444 ZNF710
